negative regulation of gastric acid secretion
Mus musculus, Gene Ontology annotations

Any process that decreases the rate frequency or extent of gastric secretion. Gastric secretion is the regulated release of gastric acid (hydrochloric acid) by parietal or oxyntic cells during digestion.

Identifier: GO:0060455
Parent terms: is a negative regulation of secretion; is a regulation of gastric acid secretion; is a negative regulation of digestive system process
Regulates: negatively regulates gastric acid secretion
Child terms with annotated genes: negative regulation of gastrin-induced gastric acid secretion (2)
Aspect: biological process
Evidence codes: IBA biological aspect of ancestor; IEA electronic annotation; IMP mutant phenotype; ISO sequence orthology

Genes annotated directly (4):
- Ptger3 (prostaglandin E receptor 3 (subtype EP3)): involved in, IBA; ISO
- Nmu (neuromedin U): involved in, ISO; IEA
- Tff2 (trefoil factor 2 (spasmolytic protein 1)): acts upstream of or within, IMP (negatively regulates gastric acid secretion) PMID:11805131 | involved in, IBA
- Gpr39 (G protein-coupled receptor 39): acts upstream of or within, IMP (negatively regulates gastric acid secretion) PMID:17030183

Further genes annotated to more specific terms (1):
Sct
